Organism: Danio rerio
Source: Alliance of Genome Resources disease annotations
Evidence codes: IEA electronic annotation

Associated genes (3):
- snx13 (sorting nexin 13): implicated via orthology, IEA based on MDM1 (Sce)
- snx14 (sorting nexin 14): implicated via orthology, IEA based on SNX14 (Hsa)
- snx25 (sorting nexin 25): implicated via orthology, IEA based on MDM1 (Sce)

Disease: autosomal recessive spinocerebellar ataxia 20
An autosomal recessive cerebellar ataxia that is characterized by severely delayed psychomotor development with poor or absent speech, wide-based or absent gait, coarse facies, and cerebellar atrophy and that has material basis in homozygous mutation in the SNX14 gene on chromosome 6q14.
Identifier: DOID:0080066
Synonyms: SCAR20
Parent terms: is a autosomal recessive cerebellar ataxia
